positive regulation of vasoconstriction (GO:0045907)
Homo sapiens, miEAA, GO Annotations indirect mature

microRNAs (232):
hsa-let-7a-5p, hsa-miR-1-3p, hsa-miR-103a-3p, hsa-miR-106a-5p, hsa-miR-106b-5p, hsa-miR-107, hsa-miR-1193, hsa-miR-1206, hsa-miR-1238-3p, hsa-miR-124-3p, hsa-miR-1244, hsa-miR-126-5p, hsa-miR-1261, hsa-miR-1273h-5p, hsa-miR-1275, hsa-miR-1276, hsa-miR-1279, hsa-miR-1304-5p, hsa-miR-130b-5p, hsa-miR-144-3p, hsa-miR-1471, hsa-miR-149-3p, hsa-miR-150-5p, hsa-miR-17-5p, hsa-miR-186-3p,
hsa-miR-188-5p, hsa-miR-1911-3p, hsa-miR-192-5p, hsa-miR-193b-5p, hsa-miR-194-5p, hsa-miR-197-3p, hsa-miR-1976, hsa-miR-199a-5p, hsa-miR-200b-3p, hsa-miR-200c-3p, hsa-miR-203a-3p, hsa-miR-203a-5p, hsa-miR-208a-5p, hsa-miR-208b-5p, hsa-miR-20a-5p, hsa-miR-20b-5p, hsa-miR-21-5p, hsa-miR-214-5p, hsa-miR-221-5p, hsa-miR-26b-5p, hsa-miR-29a-3p, hsa-miR-29b-3p, hsa-miR-29c-3p, hsa-miR-30b-3p, hsa-miR-30c-1-3p,
hsa-miR-30c-2-3p, hsa-miR-31-5p, hsa-miR-3122, hsa-miR-3128, hsa-miR-3140-3p, hsa-miR-3153, hsa-miR-3155a, hsa-miR-3155b, hsa-miR-3170, hsa-miR-3191-5p, hsa-miR-3201, hsa-miR-335-5p, hsa-miR-338-5p, hsa-miR-33b-3p, hsa-miR-340-3p, hsa-miR-34b-5p, hsa-miR-34c-5p, hsa-miR-3606-3p, hsa-miR-3609, hsa-miR-3659, hsa-miR-3672, hsa-miR-3680-3p, hsa-miR-3689a-3p, hsa-miR-3689b-3p, hsa-miR-3689c,
hsa-miR-369-3p, hsa-miR-374a-5p, hsa-miR-374b-5p, hsa-miR-378a-5p, hsa-miR-383-3p, hsa-miR-3913-5p, hsa-miR-3929, hsa-miR-3973, hsa-miR-409-3p, hsa-miR-4252, hsa-miR-4277, hsa-miR-429, hsa-miR-4432, hsa-miR-4463, hsa-miR-4466, hsa-miR-4468, hsa-miR-4470, hsa-miR-4478, hsa-miR-4480, hsa-miR-450a-1-3p, hsa-miR-450b-5p, hsa-miR-4514, hsa-miR-4517, hsa-miR-451a, hsa-miR-451b,
hsa-miR-4525, hsa-miR-4645-5p, hsa-miR-4665-5p, hsa-miR-4673, hsa-miR-4679, hsa-miR-4691-5p, hsa-miR-4692, hsa-miR-4696, hsa-miR-4698, hsa-miR-4706, hsa-miR-4722-5p, hsa-miR-4723-5p, hsa-miR-4728-5p, hsa-miR-4749-5p, hsa-miR-4753-3p, hsa-miR-4755-3p, hsa-miR-4768-5p, hsa-miR-4780, hsa-miR-4786-5p, hsa-miR-4787-3p, hsa-miR-4791, hsa-miR-4793-3p, hsa-miR-4795-3p, hsa-miR-4796-3p, hsa-miR-484,
hsa-miR-485-5p, hsa-miR-5004-3p, hsa-miR-5008-5p, hsa-miR-5010-5p, hsa-miR-507, hsa-miR-508-5p, hsa-miR-5089-5p, hsa-miR-513a-3p, hsa-miR-513c-3p, hsa-miR-515-3p, hsa-miR-5193, hsa-miR-519d-3p, hsa-miR-519e-3p, hsa-miR-520g-3p, hsa-miR-520h, hsa-miR-526b-3p, hsa-miR-548ah-5p, hsa-miR-548aj-5p, hsa-miR-548e-5p, hsa-miR-548f-5p, hsa-miR-548g-5p, hsa-miR-548x-5p, hsa-miR-556-5p, hsa-miR-557, hsa-miR-5587-5p,
hsa-miR-5692b, hsa-miR-5692c, hsa-miR-5697, hsa-miR-5698, hsa-miR-574-5p, hsa-miR-584-3p, hsa-miR-607, hsa-miR-6089, hsa-miR-6165, hsa-miR-619-5p, hsa-miR-623, hsa-miR-625-5p, hsa-miR-627-3p, hsa-miR-637, hsa-miR-640, hsa-miR-6501-3p, hsa-miR-6504-3p, hsa-miR-6506-5p, hsa-miR-6512-3p, hsa-miR-6513-5p, hsa-miR-6514-3p, hsa-miR-660-3p, hsa-miR-661, hsa-miR-665, hsa-miR-670-3p,
hsa-miR-6720-5p, hsa-miR-6733-5p, hsa-miR-6739-5p, hsa-miR-6749-3p, hsa-miR-675-5p, hsa-miR-6753-5p, hsa-miR-6765-5p, hsa-miR-6778-3p, hsa-miR-6779-5p, hsa-miR-6780a-5p, hsa-miR-6780b-3p, hsa-miR-6785-5p, hsa-miR-6788-5p, hsa-miR-6790-3p, hsa-miR-6792-3p, hsa-miR-6799-5p, hsa-miR-6801-5p, hsa-miR-6809-3p, hsa-miR-6811-3p, hsa-miR-6817-3p, hsa-miR-6818-5p, hsa-miR-6821-3p, hsa-miR-6827-3p, hsa-miR-6832-5p, hsa-miR-6833-3p,
hsa-miR-6843-3p, hsa-miR-6848-3p, hsa-miR-6849-3p, hsa-miR-6852-5p, hsa-miR-6855-5p, hsa-miR-6864-3p, hsa-miR-6866-3p, hsa-miR-6867-5p, hsa-miR-6870-5p, hsa-miR-6873-3p, hsa-miR-6883-5p, hsa-miR-6884-5p, hsa-miR-6890-5p, hsa-miR-7-5p, hsa-miR-7106-5p, hsa-miR-7110-3p, hsa-miR-7111-5p, hsa-miR-7160-5p, hsa-miR-744-5p, hsa-miR-766-3p, hsa-miR-766-5p, hsa-miR-769-5p, hsa-miR-7703, hsa-miR-7977, hsa-miR-8063,
hsa-miR-8073, hsa-miR-8084, hsa-miR-873-5p, hsa-miR-877-3p, hsa-miR-887-5p, hsa-miR-93-5p, hsa-miR-944
